# mitochondrion localization

Organism: Homo sapiens
Source: Gene Ontology annotations
Aspect: biological process
Evidence codes: IBA biological aspect of ancestor; IEA electronic annotation; IMP mutant phenotype; ISS sequence or structural similarity; NAS non-traceable author statement

Any process in which a mitochondrion or mitochondria are transported to, and/or maintained in, a specific location within the cell.

Genes annotated directly (8):
- BRAT1 (BRCA1 associated ATM activator 1): involved in, IMP PMID:25070371
- LRRK2 (leucine rich repeat kinase 2): involved in, IMP (occurs in neuron; occurs in axon) PMID:22764206
- MARK2 (microtubule affinity regulating kinase 2): involved in, NAS PMID:24522549
- MFN1 (mitofusin 1): involved in, IMP PMID:12759376; IBA
- MFN2 (mitofusin 2): involved in, IBA
- MUL1 (mitochondrial E3 ubiquitin protein ligase 1): involved in, IMP PMID:18213395
- TLE6 (TLE family member 6, subcortical maternal complex member): involved in, ISS
- ZBED3 (zinc finger BED-type containing 3): involved in, ISS; IEA

Genes annotated directly: involved in, IEA (4):
HDAC6, PLEC, PLIN5, PRKN

Further genes annotated to more specific terms (44):
SPAST, ARMC1, MTM1, ARMCX1, ATCAY, OPA1, RHOT2, LRPPRC, HSBP1, KIF5C, ARMCX2, CLUH, TRAK1, MGARP, ARMCX6, DNM1L, HAP1, ATP2A1, NEFH, KIF5A, ACTR10, NEFL, EPCIP, KIF5B, MAPT,
KIFBP, KIFC2, MSTO1, MARK1, MYO19, WASF1, ARMCX3, PKD1, SYBU, KIF1B, UBB, UXT, KAT2A, FEZ1, ARMC10, HIF1A, RHOT1, MAP1S, TRAK2

Identifier: GO:0051646
Synonyms: establishment and maintenance of mitochondria localization; establishment and maintenance of mitochondrion localization; localization of mitochondria; localization of mitochondrion; mitochondria localization; mitochondrial localization
Parent terms: is a organelle localization
Child terms with annotated genes: mitochondrion distribution (14); establishment of mitochondrion localization (36); maintenance of mitochondrion location (1)
